Organism: Rattus norvegicus
Source: Gene Ontology annotations
Aspect: molecular function
Evidence codes: IBA biological aspect of ancestor; IDA direct assay; IEA electronic annotation; ISO sequence orthology; ISS sequence or structural similarity; TAS traceable author statement

Genes annotated directly (2):
- Chka: enables, IDA PMID:12815193; IDA PMID:1577786; TAS PMID:7852267; IEA; 3 more
- Chkb: enables, IDA PMID:9487136; IEA; ISS; IBA; 1 more

Shown not to apply (1):
- Etnk2: enables, ISO

GO term: choline kinase activity
Catalysis of the reaction: ATP + choline = ADP + choline phosphate + 2 H+.
Identifier: GO:0004103
Parent terms: is a kinase activity; is a phosphotransferase activity, alcohol group as acceptor
